Set: Cell Cycle, Mitotic
Species: Homo sapiens
Database: Harmonizome dataset Reactome Pathways 2024
Link: https://reactome.org/PathwayBrowser/#/R-HSA-69278
Set type: pathway
Association: protein-pathway associations from curated pathways
Measurement: association by literature curation

Genes (516):
AKAP9 H2BC12 CDK11B SSNA1 DYRK1A MAD2L1 TUBGCP6 HDAC1 RB1 CEP76 PSMA6 SEM1 H2BC11 PRKCA NUP133 PSMD6 UBC H2BC13 CENPH RPA2 H2BC4 BIRC5 CDK11A POM121C MAU2
GTSE1 SIRT2 TUBB6 NUP37 CDC25B CDKN2B STAG2 ZWILCH CENPT MAX NUP205 NUP35 LEMD3 NCAPG TUBG1 TPX2 NDEL1 H3C15 UBA52 TNPO1 NEDD1 NUP153 ANAPC4 AKT2 CHMP4B
ANAPC2 HSP90AA1 VPS4A GMNN CUL1 POLE MASTL PSMC2 BUB3 CHMP4A CLASP1 CDC20 FBXL18 CDKN1C LPIN2 CDK2 NUF2 RPA4 PPP1CC MNAT1 KMT5A MCPH1 RAB1A CCP110 CEP131
NUP93 LBR TMPO CDKN2A MAD1L1 LPIN1 LIG1 ORC1 ENSA LIN37 SPC24 POLE3 PRIM2 CKAP5 GINS1 DYNC1LI2 CEP43 PLK1 TUBGCP5 ORC4 PSMD8 CHMP3 CDC45 YWHAE PSMA1
LCMT1 ABL1 CCND3 GINS3 MYC NEK9 MAPK3 USO1 NUMA1 CDC27 CENPF PSMD7 CDK6 PDS5B CDKN1A PCNA NUP42 DSN1 PLK4 CENPL RAE1 RFC4 PPME1 PSMB3 ZWINT
NUP88 NEK7 NINL FEN1 H2BC1 TYMS UBB ESCO2 RPS27 FZR1 TUBA4B CEP250 TUBA8 SEH1L DNA2 E2F3 NUP210 H2AJ SMC1A CENPC ALMS1 CABLES1 B9D2 FBXW11 MCM10
NCAPD3 EP300 TUBA3E PPP1R12B CEP152 H2AC7 CDC6 CENPM TUBB4A CTDNEP1 H2AX HAUS4 LEMD2 HAUS7 KIF18A RPA1 CHMP6 PRIM1 CENPK PPP2R5B ANAPC16 SKP2 CEP192 E2F1 CSNK1D
GOLGA2 H2BC15 LMNA TUBB2A SUMO1 CHMP2B CEP41 PSMC4 SKP1 PPP1R12A NCAPD2 HSP90AB1 PTK6 NDC1 ZW10 DCTN3 MCM2 PPP2R5A PPP2CA KNTC1 FIRRM CEP57 RAB2A E2F5 PSMA5
CEP63 MCM5 PDS5A DBF4 MZT2A RCC1 CENPO ANAPC15 NUP54 CENPU BLZF1 AURKB CCNA1 TUBB8B GORASP1 H2AC14 PSMB1 CCND2 CDT1 SEC13 NUDC KPNB1 CDK4 LIN9 MCM7
STAG1 XPO1 LPIN3 MAPK1 ESPL1 BANF1 TUBB3 CCNE2 POLA1 PSMD3 UBE2E1 PPP2R1A HAUS6 RANGAP1 KNL1 H2AC6 PPP2R5C SFI1 CHMP4C CDK7 EML4 CCNE1 PSMD11 RPS27A DYNC1I1
PSMD12 RBL2 AHCTF1 ANAPC10 ACTR1A INCENP CCNB2 ANAPC7 ANAPC5 LIN52 CKS1B JAK2 CEP70 PCM1 SGO2 PRKACA CDC16 CDC25C CEP164 ARPP19 NUP62 WAPL CDC14A TOP2A CDC25A
NDE1 H2AC4 CCNH DYNC1I2 BTRC CENPA CDC26 CNEP1R1 RFC3 GORASP2 TFDP1 CHMP7 NCAPH RFC5 PKMYT1 YWHAG TPR E2F6 H3C8 HAUS3 PPP2R2D NUP160 CLASP2 IST1 SPDL1
POLA2 CDKN1B LMNB1 NEK6 MCM6 NIPBL UBE2I BUB1B TUBB4B H2BC17 E2F4 ESCO1 KIF2C ANAPC1 H4C1 CCND1 CDK5RAP2 RFC1 WEE1 CEP78 POLD2 DYNLL1 GINS2 PSMC6 AKT1
DCTN1 SKA2 CSNK2B SMC4 NUP85 FBXL7 RBBP4 KIF2B NEK2 TUBA1B POLD4 SDCCAG8 MZT1 MCM3 EMD RPA3 PMF1 H2AZ2 H2BC14 MAPRE1 PRKCB PPP1CB TK1 MZT2B PPP2R2A
ITGB3BP HAUS1 PSMD2 PPP2R5E ODF2 TUBB2B ORC3 PSMC1 RAN H2BC26 RFC2 TUBB1 CSNK1E FKBPL POLD3 PSMD14 DYNC1H1 AJUBA BUB1 CDC23 H2AC18 PSMB7 RAD21 AAAS SET
CC2D1B CNTRL RBX1 KIF2A POLE4 DHFR SMC3 PSMA3 PAFAH1B1 BORA PSMB6 MYBL2 H2BC9 HMMR PPP2CB PSMB4 PSMA4 CEP290 MCM8 TUBA1C DYNLL2 PTTG1 RCC2 NSL1 H2AB1
DCTN2 NUP214 NUP98 CDKN2C CDK1 CENPI OFD1 H3-3A ORC6 GINS4 SPC25 TUBG2 RRM2 DYNC1LI1 POLD1 NCAPG2 PSMD13 PSMD1 TAOK1 H3-4 KIF20A PSMA7 H2BC5 MIS12 MCM4
H2BC21 VRK2 NDC80 CEP135 TUBB FOXM1 AURKA NUP50 ANAPC11 NUP188 TUBA3C CHMP2A NME7 PRKAR2B NUP58 HAUS5 TUBA4A TFDP2 ERCC6L TUBB8 PCNT CCNB1 CDCA5 RAB1B PSMC5
CENPN HAUS2 CCNA2 ANKLE2 ADRM1 UBE2C SGO1 SKA1 PSMB5 CPAP UBE2S PSMA2 OPTN PPP2R1B NUP155 LIN54 H2BC12L TUBA1A SMC2 GSK3B NCAPH2 CDCA8 AKT3 CDKN2D HDAC8
KIF23 CDC7 PPP2R3B PSMC3 CSNK2A1 E2F2 POLE2 CENPQ SRC PHLDA1 NUP43 PPP2R5D TUBGCP3 TUBAL3 ORC2 CEP72 HAUS8 CENPS-CORT PSMB2 POM121 FBXO5 PHF8 RBL1 CLIP1 TUBGCP4
CENPE CSNK2A2 TUBGCP2 VRK1 UBE2D1 CETN2 NUP107 TP53 H2AC20 LYN RAB8A H2BC3 CENPP RANBP2 ORC5 SPAST
